# proteosome-associated autoinflammatory syndrome 4

Organism: Rattus norvegicus
Source: Alliance of Genome Resources disease annotations
Evidence codes: IEA electronic annotation

A proteasome-associated autoinflammatory syndrome that is characterized by onset of panniculitis and erythematous skin lesions in early infancy with variable features of lymphadenopathy, myositis, delayed motor and speech development and autoimmune features and that has material basis in compound heterozygous mutation in the PSMG2 gene on chromosome 18p11.

Associated genes (1):
- Psmg2 (proteasome assembly chaperone 2): implicated via orthology, IEA based on PSMG2 (Hsa)

Identifier: DOID:0060915
Synonyms: PRAAS4; PROTEASOME-ASSOCIATED AUTOINFLAMMATORY SYNDROME 4; PSMG2-RELATED CONDITION
Parent terms: is a autosomal recessive disease; is a proteasome-associated autoinflammatory syndrome
